# SLC20A2

Organism: Homo sapiens
Source: miEAA, miRTarBase mature

microRNAs (2):
hsa-miR-218-5p, hsa-miR-877-3p
